# GOCC_DENDRITIC_SPINE_HEAD

Organism: Mus musculus
Source: MSigDB 2026.2.Mm, GO cellular component

dendritic spine head

Members (18):
- Syne1 (spectrin repeat containing, nuclear envelope 1)
- Rgs7bp (regulator of G-protein signalling 7 binding protein)
- Gria2 (glutamate receptor, ionotropic, AMPA2 (alpha 2))
- Hpca (hippocalcin)
- Grip1 (glutamate receptor interacting protein 1)
- Tacr3 (tachykinin receptor 3)
- Cttn (cortactin)
- Fus (fused in sarcoma)
- Drd1 (dopamine receptor D1)
- Atp1a3 (ATPase, Na+/K+ transporting, alpha 3 polypeptide)
- Cacna1s (calcium channel, voltage-dependent, L type, alpha 1S subunit)
- Nrgn (neurogranin)
- Ppp1r1b (protein phosphatase 1, regulatory inhibitor subunit 1B)
- Srgap2 (SLIT-ROBO Rho GTPase activating protein 2)
- Gper1 (G protein-coupled estrogen receptor 1)
- Ppp1r9b (protein phosphatase 1, regulatory subunit 9B)
- Fmr1 (fragile X messenger ribonucleoprotein 1)
- Dnm3 (dynamin 3)

Exact source: GO:0044327
